Organism: Homo sapiens
Source: Enrichr library DisGeNET
Set type: genes associated with a disease
Resource: https://www.disgenet.org

Genes (242):
TRIM31, RERE, RTL1, FASLG, BTNL2, TSBP1, FANCA, NR1H2, PDGFRA, HGF, IL2RA, ATP6V1G2-DDX39B, RPGRIP1L, TRP-AGG2-5, RANBP2, AIMP2, AHSA1, MBD3, TNF, PPP3CA, TG, CDH1, MBD1, IL1RAPL1, MBL2,
MIR211, FAS, IL22, ABO, UBE2E2, HLA-DQA1, SH2B3, MLANA, KITLG, TRPM1, CAT, TRIM15, NPY, MAPK3, IRF3, LMNA, LINC02571, MAPK14, ATAT1, RNF5, IDDM8, PMEL, PLCB3, CD80, RNF19A,
IL24, EDN1, UBASH3A, GSTK1, GRAP2, LINC02570, CRK, HSPA1A, PPT2-EGFL8, S100A1, AGPAT1, NQO1, SLC44A4, FADS2, FARP2, MSRB2, IFIH1, TGFB1, IL1B, MIR4435-2HG, PAH, HAVCR2, CLNK, XBP1, CCHCR1,
PSMB8, GTF2H4, PPARGC1B, SLA, TNXB, FOXD3, TICAM1, TXNDC5, CANX, COMT, IFNA1, VDR, MIR196A2, LRR1, PTGS2, MCHR1, HSPA4, FUT1, TYR, RPS6KB1, MT-CO2, HLA-DRB1, HLA-A, FLI1, RALY,
TH, CCR6, VARS2, DDR1, GZMB, ATXN2, PARP12, SMOC2, PDCD1, POLDIP2, SP1, ICAM1, CASP7, NLRP1, NFE2L2, HERC2, DECR1, GABPA, HLA-DOA, POU5F1, ESR1, ACE, TP53, C1QTNF6, CXCL8,
CTLA4, LINC00328, AQP3, GSTM1, TOB2, NFE2, PLCG2, IRF4, TRAF2, TBP, TAP1, CLEC11A, TLR4, STAT4, APOE, PDGFRB, IL20, MC1R, APEX1, FOXP3, MITF, HCG22, HLA-C, SOD2, BCL2,
ZNF410, CD44, CBFA2T3, C4B, MSRA, BACH2, IFNA13, TEF, KIT, S100B, LTA, HSPA1B, NUDT10, QDPR, RAB5C, TSLP, CXCL16, KLRC1, EGFL8, SPMIP7, DSTYK, ERCC1, TYRP1, SLCO6A1, CALR,
ZMIZ1, SOD3, MYG1, PTPN22, HLA-B, ACP5, ARID5B, PRDX5, PRF1, NOS2, SOD1, RBM45, HCG21, LINC00243, TRPC1, XRCC1, TLR2, IL6, NOTCH4, BRAF, NEK6, TRIM26, LPP, IL2, DCT,
C1GALT1C1, IKZF4, CPVL, PTPRC, PARP1, RNASET2, HLA-DRB4, ISYNA1, ACP1, SGSM3, DEF8, MIR25, ELANE, AIRE, QPCT, SLC1A2, MAPK1, AHR, IL17A, MIR766, FGF2, GDF15, MDM2, PRSS1, TRBV20OR9-2,
FOXP1, IL4, CSF2, POMC, GSTT1, HT, VAMAS6, GSTP1, HPGDS, IL10, TNFRSF11A, IFNG, AIS1, DDX39B, ACHE, MTHFR, HMOX1

Gene list: Vitiligo
